Organism: Saccharomyces cerevisiae S288C
Source: Alliance of Genome Resources disease annotations
Evidence codes: IEA electronic annotation

Associated genes (2):
- HSP104 (chaperone ATPase HSP104): implicated via orthology, IEA based on CLPB (Hsa)
- HSP78 (chaperone ATPase HSP78): implicated via orthology, IEA based on CLPB (Hsa)

Disease: 3-methylglutaconic aciduria type 7a
A 3-methylglutaconic aciduria that is characterized primarily by increased levels of 3-methylglutaconic acid (3-MGA) associated with variable neurologic deficits and neutropenia and that has material basis in heterozygous dominant-negative mutation in the CLPB gene on chromosome 11q13.4.
Identifier: DOID:0081133
Synonyms: 3-methylglutaconic aciduria, type VIIA; 3-methylglutaconic aciduria type VIIA, autosomal dominant; MGCA7A
Parent terms: is a autosomal dominant disease; is a 3-methylglutaconic aciduria type 7
